BIOCARTA_BTG2_PATHWAY
Homo sapiens, MSigDB 2026.2.Hs, BioCarta pathways

BTG family proteins and cell cycle regulation

Members (11):
- BTG1 (BTG anti-proliferation factor 1)
- BTG2 (BTG anti-proliferation factor 2)
- CCND1 (cyclin D1)
- CHAF1A (chromatin assembly factor 1 subunit A)
- CHAF1B (chromatin assembly factor 1 subunit B)
- FGF1 (fibroblast growth factor 1)
- HOXB9 (homeobox B9)
- NGF (nerve growth factor)
- PRMT1 (protein arginine methyltransferase 1)
- RB1 (RB transcriptional corepressor 1)
- TP53 (tumor protein p53)
